Organism: Mus musculus
Source: miEAA, NPInter mature

microRNAs (8):
mmu-miR-338-3p mmu-miR-219a-5p mmu-miR-669g mmu-miR-883b-3p mmu-miR-883a-3p mmu-miR-33-3p mmu-miR-20b-3p mmu-miR-17-3p

microRNA set: Eya3
